microRNA: rno-miR-154-3p
Species: Rattus norvegicus
Database: miRDB v6.0
Method: targets predicted by MirTarget, scored from 50 to 100; a score above 80 is most likely real

Predicted targets, score 80 to 90 (27):
- Abtb2 (ankyrin repeat and BTB domain containing 2)
- Anks1b (ankyrin repeat and sterile alpha motif domain containing 1B)
- Bmp5 (bone morphogenetic protein 5)
- Calcoco1 (calcium binding and coiled coil domain 1)
- Camsap1 (calmodulin regulated spectrin-associated protein 1)
- Ckap2 (cytoskeleton associated protein 2)
- Cycs (cytochrome c, somatic)
- Erh (ERH, mRNA splicing and mitosis factor)
- Homer1 (homer scaffold protein 1)
- Klhl5 (kelch-like family member 5)
- Krit1 (KRIT1, ankyrin repeat containing)
- Mtmr11 (myotubularin related protein 11)
- Myc (MYC proto-oncogene, bHLH transcription factor)
- Ntf3 (neurotrophin 3)
- Olig3 (oligodendrocyte transcription factor 3)
- Polr3k (RNA polymerase III subunit K)
- Ppm1a (protein phosphatase, Mg2+/Mn2+ dependent, 1A)
- Ppp4r4 (protein phosphatase 4, regulatory subunit 4)
- Rag1 (recombination activating 1)
- Rp2 (RP2 activator of ARL3 GTPase)
- Snrnp40 (small nuclear ribonucleoprotein U5 subunit 40)
- Ssr3 (signal sequence receptor subunit 3)
- Stxbp3 (syntaxin binding protein 3)
- Tmeff2 (transmembrane protein with EGF-like and two follistatin-like domains 2)
- Tmem178b (transmembrane protein 178B)
- Tmem196 (transmembrane protein 196)
- Trim23 (tripartite motif-containing 23)

Predicted targets, score 90 to 100 (13):
Anp32e, Aplp2, Azin1, Cnr1, Cyp20a1, Nlk, Nrsn1, Pkp1, Sema3c, Sun1, Tmem204, Utp18, Ypel4
